# 338 min post first-cleavage Ce

Organism: Caenorhabditis elegans
Source: WormBase development annotations

The time period encompassing the 338th minute post first cleavage at 20 Centigrade with respect to Sulston's lineage tree.

Genes expressed at this stage: WBPaper00040986 (57):
alr-1, ama-1, attf-4, C25D7.10, C50F7.5, cdc-5L, ceh-16, ceh-21, ceh-41, ceh-43, ceh-6, cep-1, cnd-1, dhhc-10, die-1, dsl-1, egl-27, egl-5, elt-1, elt-6, eor-1, F21D5.9, fkh-4, gadr-1, ges-1,
glp-1, lin-26, lin-32, lin-39, lsy-27, mab-5, madf-10, mnm-2, moe-3, myrf-2, nfyb-1, nhr-171, nhr-23, nhr-25, nhr-49, nhr-68, nhr-69, pal-1, pgp-3, pha-4, R144.3, rad-54.L2, rbm-26, saeg-2, sdz-28,
sup-37, swsn-7, tbx-8, tps-2, ttx-3, unc-130, zip-8

Identifier: WBls:0000449
Parent terms: is a occurrent; is a C. elegans life stage occurring during enclosing embryo; part of enclosing embryo Ce
